# regulation of organelle assembly

Organism: Homo sapiens
Source: Gene Ontology annotations
Aspect: biological process
Evidence codes: IBA biological aspect of ancestor; IEA electronic annotation; IGI genetic interaction; IMP mutant phenotype

Any process that modulates the frequency, rate or extent of organelle assembly.

Genes annotated directly (5):
- MSN (moesin): involved in, IGI with EZR, RDX (results in maturation of late endosome) PMID:21148287; IBA; IEA
- RDX (radixin): involved in, IGI with EZR, MSN (results in maturation of late endosome) PMID:21148287; IBA; IEA
- VPS11 (VPS11 core subunit of CORVET and HOPS complexes): involved in, IMP (results in maturation of late endosome) PMID:21148287
- NF2 (NF2, moesin-ezrin-radixin like (MERLIN) tumor suppressor): involved in, IBA
- EZR (ezrin): involved in, IGI with MSN, RDX (results in maturation of late endosome) PMID:21148287; IMP (results in maturation of late endosome) PMID:21148287; IBA; IEA

Further genes annotated to more specific terms (219):
SPICE1, ADAMTS16, RCC1, SEC22B, KCTD17, ABL1, SDCCAG8, KAT2B, ODF2, RABEP2, KATNIP, PRICKLE2, MTMR3, SNX30, ABI3, TBC1D12, HTT, NAT9, LRSAM1, TRAPPC12, SEPTIN7, RBX1, UBQLN2, ARHGAP35, IFT88,
LRRC4B, GDI2, RAB1B, RAB11A, CDK10, SNX7, TPR, MARCHF7, ARHGEF9, CEP128, CHMP5, MNS1, PHF23, C10orf90, DCDC2, PRICKLE1, NPM1, PLK4, ELAPOR1, CRIPT, SYNE1, DYNC2LI1, SPAG5, BECN1, CEP135,
USP33, CHMP6, RABL3, GAP43, RNF5, PAN3, KAT2A, CROCC, CDKL1, CHMP2A, WDR45, PIP4K2C, CHMP4C, SASS6, CNOT2, RAB5A, LIMK2, CPAP, GSK3B, TAPT1, MAP4, CDKL5, NUP62, CEP120, CCSAP,
HSPA1B, MCIDAS, TMEM216, PAN2, ATG5, CEP76, UBAP2L, CCDC88A, CBLN1, ODF2L, CHMP7, RBM14, KCTD10, BRCA1, TCHP, PLK2, CHMP2B, PLK1, MAPK15, SCFD1, STAM, SDC4, SYNE2, PRKAA2, NUPR1,
CEP295NL, CAPRIN1, IFT20, LPAR1, SNX4, PIKFYVE, PIP4K2A, LRRTM2, TBC1D14, BBS4, ZMYND10, NUMA1, RAB10, FEZ2, TESK1, C9orf72, WDR44, HNRNPU, RAB11B, AKT1, WRAP73, CEP97, TMEM39A, ATM, IQSEC2,
VPS4B, CYLD, CNOT6, SMCR8, CAV3, ALMS1, GRID2, SEPTIN9, TBC1D7, YAP1, ODAD3, EML3, PIP4K2B, SNX18, PINK1, MTOR, IGF2BP1, INTU, DYNC1H1, ENTR1, WDPCP, RNF4, HAP1, CCDC15, LRRK2,
PPP1R35, ATG3, CHMP4B, STIL, CHEK2, CUL3, SAXO1, WIPI1, SPTBN2, DYNLT2B, CASKIN1, SDC1, LRFN1, EVI5L, USP10, ATG2A, SH3GLB1, MTM1, CHMP4A, TSG101, RAB11FIP3, SAXO6, IFT140, SDCBP, MPHOSPH9,
STX18, G3BP2, STYXL1, KIF24, RAB29, RIPOR2, IL1RAP, RAB3GAP1, PTK2B, CHMP3, G3BP1, CNOT1, LRFN4, SENP6, POC1B, NBDY, CHMP1A, CDK5RAP2, CEP295, CHMP4BP1, CHMP1B, ARF4, MARK4, DRG1, RALB,
GPSM2, FEZ1, CCP110, RAB3GAP2, PTPRS, PRKAA1, PDCD6IP, SMAD4, HSPA1A, LIMA1, TRIM32, MOAP1, TRIM37, LUZP1, CNTROB, TBC1D30, FUZ, LATS1, CNOT6L

Identifier: GO:1902115
Parent terms: is a regulation of organelle organization; is a regulation of cellular component biogenesis
Regulates: regulates organelle assembly
Child terms with annotated genes: regulation of cytoplasmic mRNA processing body assembly (7); regulation of centriole replication (25); regulation of cytoplasmic stress granule assembly (11); regulation of spindle assembly (35); regulation of kinetochore assembly (3); regulation of postsynaptic specialization assembly (20); regulation of cilium assembly (80); negative regulation of organelle assembly (50); positive regulation of organelle assembly (82); regulation of extracellular exosome assembly (6); regulation of cardiac myofibril assembly (1); regulation of autophagosome assembly (45)
